# NUP62

Organism: Homo sapiens
Source: Harmonizome dataset Pathway Commons Protein-Protein Interactions
Set type: interacting protein
Association: protein-protein associations from low-throughput or high-throughput protein-protein interaction data
Measurement: association by data aggregation

nucleoporin 62kDa. The nuclear pore complex is a massive structure that extends across the nuclear envelope, forming a gateway that regulates the flow of macromolecules between the nucleus and the cytoplasm. Nucleoporins are the main components of the nuclear pore complex in eukaryotic cells. The protein encoded by this gene is a member of the FG-repeat containing nucleoporins and is localized to the nuclear pore central plug. This protein associates with the importin alpha/beta complex which is involved in the import of proteins containing nuclear localization signals. Multiple transcript variants of this gene encode a single protein isoform. [provided by RefSeq, Jul 2008] (NCBI Entrez Gene Database, 23636)

Genes (252):
CCNB1, HSF2, WASHC3, AGO2, NUP98, NUP54, ATXN7, SMN2, RBBP4, ASCC3, TAF1, WDR75, NEK6, RPL3L, GEMIN6, PCK1, NUP42, MUC1, NUP58, G3BP2, GOPC, SF3A3, SNRPE, DTNA, CEP250,
NUP155, RANGAP1, GEMIN4, WDR24, KPNA1, NOL6, SRSF4, MAX, TMPO, SUMO1, NUP43, CCNB2, LRRK2, NAP1L4, G3BP1, CTNNB1, IPO5, SNRPB, DHX38, KANSL1, XPO1, HIKESHI, FABP3, MYC, DHX40,
LMNA, HDAC1, LMNB1, YWHAE, NUMA1, MATR3, NUP50, UBC, NUP214, PRKD2, SART1, TRAF3, RPL22L1, GEMIN2, KPNB1, POLR3E, CENPF, SRSF3, RANBP1, SEH1L, CUL5, SRSF6, HDAC10, TJP2, CDC40,
SRSF1, RMP64, UFD1, DDX20, RBM8A, NUP188, KRI1, NUP133, GCKR, PBX2, NCBP2, HDAC6, POLA2, WDR26, RANBP2, NUP88, HEATR5A, POLR3A, WDR36, FARS2, NXF2B, CBX3, UPF3B, VCP, IFRD2,
EIF4E, IK, HDAC2, SF3A1, ALYREF, KPNA3, SNRPD2, HSP90AB1, HAT1, DDX24, MOGS, MYCBP2, HDAC11, NUTF2, NUP35, FAF1, SRSF2, YWHAQ, CDC37, RPF2, EEF2, YTHDF1, GCK, DDX3X, CUL3,
YWHAG, SAFB2, KPNA2, KPNA5, YWHAZ, HDAC9, CPSF3, HDAC5, MPST, FUBP3, ZRANB2, PRIM2, DTNB, SNRPD3, ATE1, GTF2E2, HDAC3, FBL, HDAC4, SRSF9, HSP90B1, TP53BP1, UIMC1, NPM1, POLA1,
CPSF1, SRSF11, PRKD3, COPS6, ARMC8, NUP85, POLR3B, U2AF1, AHCTF1, YWHAH, USP10, DGCR6, PML, POM121, DDX19B, GNL2, NFX1, COPS8, IPO8, CDK1, SF3A2, HNF4A, XPO6, CLNS1A, PABIR2,
NUP107, MRPL45, MAGOH, UTP18, GORASP2, SLBP, NRF1, SNRPD1, RBBP6, TMA16, AGGF1, FLNA, CCDC121, OGT, U2AF2, GEMIN5, SRSF7, ACIN1, TJP1, CS, SNRPF, RPAP2, EIF4A3, CHM, NEK7,
TPR, H2AC19, CPSF2, NCBP1, IRF3, GEMIN7, E2F1, NUFIP2, RNH1, NUP93, ARFGEF1, HSP90AA1, MDM2, IFT25, MAP1B, NUP205, DFFA, SAFB, NEK9, SNRPG, MAGED4, RIF1, SMU1, UBAP2, HDAC8,
RBBP7, WDR59, HDAC7, THAP1, CLIC1, NUCLEOLIN, NUP160, RAE1, RAN, SP1, MKI67, NXF1, PTMA, FLNB, RNPS1, SRSF5, KPNA4, PHAX, SNUPN, MIOS, POLR3H, PRIM1, DDX10, RUVBL2, ATXN2L,
SRRM1, NUP153

Link: http://www.ncbi.nlm.nih.gov/gene/23636
